# 3,5-DIIODO-L-TYROSINE

Organism: Homo sapiens
Source: DGIdb

Targets (8):
- ALDH1A1 (aldehyde dehydrogenase 1 family member A1): DTC
- EHMT2 (euchromatic histone lysine methyltransferase 2): DTC
- EYA2 (EYA transcriptional coactivator and phosphatase 2): DTC
- FEN1 (flap structure-specific endonuclease 1): DTC
- KDM4A (lysine demethylase 4A): DTC
- POLH (DNA polymerase eta): DTC
- POLI (DNA polymerase iota): DTC
- POLK (DNA polymerase kappa): DTC
